Curated Gene Ontology annotations of one organism
Evidence codes: IDA direct assay; IPI physical interaction; ISS sequence or structural similarity

cysteine-type endopeptidase inhibitor activity (molecular function, GO:0004869)
- J7FQE8 (Cystatin-B): enables, IDA PMID:22626887

cellular response to bacterial lipoprotein (biological process, GO:0071220)
- J7FQE8: involved in, IPI with UniProtKB:J7FQE8 in interaction with taxon 636 PMID:22626887

cytoplasm (cellular component, GO:0005737)
- J7FQE8: located in, ISS

cytoskeleton (cellular component, GO:0005856)
- C5IYI9 (Beta-actin): located in, ISS

dense body (cellular component, GO:0097433)
- C5IYI9: located in, ISS

focal adhesion (cellular component, GO:0005925)
- C5IYI9: located in, ISS

plasma membrane (cellular component, GO:0005886)
- C5IYI9: located in, ISS

Organism: Oplegnathus fasciatus
